Set: Hepatitis D
Species: Homo sapiens
Database: Harmonizome dataset DisGeNET Gene-Disease Associations
Description: A viral infectious disease that results_in inflammation located_in liver, has_material_basis_in Hepatitis delta virus, which is an incomplete virus that requires the helper function of Hepatitis B virus to replicate and only occurs among people who are infected with the Hepatitis B virus. The infection has_symptom fatigue, has_symptom lethargy, has_symptom anorexia, has_symptom nausea, has_symptom jaundice, has_symptom clay-colored stools, has_symptom dark urine, has_symptom changes in personality, has_symptom disturbances in sleep, has_symptom confusion, has_symptom abnormal behavior, has_symptom somnolence, and has_symptom coma. (Human Disease Ontology, DOID_2047)
Link: https://www.disgenet.org/browser/0/1/0/C0524911
Set type: disease
Association: gene-disease associations curated from genetic association studies
Measurement: genetic association by data aggregation from genome-wide association and other genetic association studies

Genes (66):
ADAR ADARB1 B3GAT1 BCL2 CD9 CHDH CHP1 CLTC CLU CXCL11 DCTN6 DLL1 EIF2AK2 EPHA3 FLT4 GAPDH GATA3 GPT GSTK1 HLA-B HSPG2 IFI27 IFIH1 IFNA1 IFNA13
IFNA2 IFNB1 IFNG IFNL3 IL10 LTF MAP4K4 MYC NRSN1 NUP98 PAEP PCNA PDIK1L PKD2L1 PRSS3 PSMB6 PSMD9 SLC10A1 SLC35A2 SLCO6A1 SOAT1 TGFB1 TICAM2 TMED2 TMED7
TMED7-TICAM2 TNFSF14 TPPP UGGT1 UGT1A1 UGT1A10 UGT1A3 UGT1A4 UGT1A5 UGT1A6 UGT1A7 UGT1A8 UGT1A9 VDR YY1 ZNRD2
